Organism: Escherichia coli K-12
Source: Gene Ontology annotations
Aspect: biological process
Evidence codes: IEA electronic annotation

Genes annotated directly (1):
- ilvE (branched-chain-amino-acid aminotransferase): involved in, IEA

Further genes annotated to more specific terms (20):
leuB ilvL asd gcl ilvC ivbL ilvI ilvM ilvH ilvB ilvN leuD leuA ilvD mhpE avtA ilvA leuC tyrB leuL

GO term: branched-chain amino acid metabolic process
The chemical reactions and pathways involving amino acids containing a branched carbon skeleton, comprising isoleucine, leucine and valine.
Identifier: GO:0009081
Synonyms: branched chain family amino acid metabolism
Parent terms: is a amino acid metabolic process; is a carboxylic acid metabolic process
Child terms with annotated genes: L-leucine metabolic process (8); branched-chain amino acid biosynthetic process (21)
